Organism: Pseudomonas aeruginosa PAO1
Source: iModulonDB, dataset precise411
Method: independent component analysis of an RNA expression compendium
Expression variance explained: 0.63%

Member genes:
- PA0048: transcriptional regulator [Transcription]
- PA0049: hypothetical protein [Post-translational modification, protein turnover,and chaperones]
- PA2109: hypothetical protein [Function unknown]
- PA2110: hypothetical protein [Amino acid transport and metabolism]
- PA2111: hypothetical protein [Amino acid transport and metabolism]
- PA2112: hypothetical protein [Function unknown]
- opdO (PA2113): pyroglutatmate porin OpdO [Function unknown]
- PA2114: major facilitator superfamily transporter [Amino acid transport and metabolism]
- PA2115: transcriptional regulator [Transcription]
- PA2116: hypothetical protein [Function unknown]
- PA2117: hypothetical protein

iModulon: AmiE iModulon
Regulator: AmiE
Function: AHL synthesis
Category: Amino Acid and Nucleotide Biosynthesis
Overlap with the known regulon: precision 45%, recall 100%
